# ZBED5 (zinc finger BED-type containing 5)

Organism: Homo sapiens
Source: ChEA3 tissue library, endocrine glands
Content: genes co-expressed with the factor in samples of this tissue

Co-expressed genes (300):
OAS1, CD180, FAM204A, ZNF404, FAM220A, PHKG2, TRIM34, WASH2P, RP11-848P1.9, WDR89, GGTA1P, CHL1, POGLUT1, RP11-560G2.2, KCNC2, RP11-522B15.6, ALDH8A1, PITPNA, ADGRG4, CYP4F22, DHRS7B, SRRD, DCC, CTD-2301A4.1, RIC3,
CTC-512J14.7, UTS2B, DHX29, TLR6, FAM174C, RP11-69M1.3, TBPL2, GFRAL, CXorf38, GADD45G, RP11-606M12.1, ZNF90P1, TACR2, KLRG1, MRPL24, RP11-280O24.3, MTX1, GCC1, B9D1, ZDHHC12, DUXAP7, ZNF584, RP11-254B13.4, EIF4E2, RP11-745A24.2,
C4BPA, VMAC, ARMH4, RRN3P1, YTHDC2, NUCLEOLINP1, CHRM2, SPAAR, CFAP91, MTCO1P14, CACNA1G, TFIP11, GOLGA6L22, SYT9, TP53I13, GRIA3, ZNF492, NSUN6, RP1-283E3.4, TBC1D27P, MYB, MSANTD1, CACNA1F, NDUFAF7, RNASEH2C,
LYSET, DCAKD, ZNF425, ZNF780A, GPR12, HNRNPA1P40, ZNF660, PIGW, ZNF18, NT5DC1, DGUOK, DECR2, NDUFA8, CHEK2, STAC2, KLF4, SNRPA1, RP11-209A2.1, SLC38A9, PPP1R14A, MRPS9, PARP6, COL21A1, WASL, SLC23A3,
STAT1, PACRGL, TUBBP1, COMMD3, DNASE1L3, HDAC4, ICA1L, NPAS3, ZNF385C, USP38, MYOZ3, SCML4, TNFRSF17, CA14, CD2BP2, SEC14L3, NDUFAF3, RIMKLA, ZFP92, TMPRSS3, SYTL4, AC093642.5, ENTREP3, RP11-404O13.4, NEK9,
AIG1, THUMPD1, MYT1L, GBGT1, GMEB1, ATP1B4, PSMA1, SCHIP1, RP11-124D2.7, OSTC, CACNB4, GADL1, TMEM67, UBE2Q2P6, TRPM8, FAM216A, LYRM7, ZFP36, NOTCH4, ELOCP33, NUAK2, MRPL14, TEDDM1, ANKRD62, ASB18,
NALF1, TMEM156, EHHADH, AC129778.2, RP11-382D8.5, RP11-503N18.5, HDHD5, SLC30A10, SLC61A1, STAG1, NFKB1, B3GNT4, SPIDR, GID4, OSBPL6, NKAPD1, SNHG28, ZNF321P, ZNF215, DLEU1, CTD-2062F14.2, ACTG1P17, LILRB2, AURKAIP1, AFF3,
SYT17, DDX11, HFE, RP11-475C16.1, HSD17B2, POLN, SMC5, RP11-134G8.6, CTD-2184D3.1, PLEK2, RP11-386I23.1, RP3-370M22.8, SCARF1, MICOS13, RPL29P19, PIK3CD, NSUN5P2, PRSS46P, DMGDH, RP11-755J8.1, CCDC167, C3orf62, PDCD7, ZNF605, ZNF248,
TNIP3, ANAPC16, SPDYE3, SAMD15, CYP20A1, C10orf143, KIAA2012, SIGLEC14, BGN, FZD3, FANCL, DAMA-236L13.20, RAB40AL, SARDH, EIF2B4, ZC3H6, ADAD1, ZNF154, PBLD, PPIE, ODF1, MIS12, RAB40A, MTND1P11, APBB1IP,
ZC3H12B, CNPY4, P4HA3, RP11-467H10.1, CCDC157, HPGDS, CORO7, PRR19, RTL8C, ZNF573, WASH6P, ACSS2, DPY19L2P2, NUDT16L2P, OR5K2, AC074141.1, LAP3, OR10AE1P, NDN, GPRIN3, ZNF284, RP11-1319K7.1, RP11-195E2.2, RPL21P44, CD200R1,
AC069154.4, MRE11, GABRA6, RHOXF1, CSNK2B, ZNF519, HMCN2, TMEM8B, POLM, TMEM115, RP5-1173I20.1, RP11-353H3.1, SENP8, DADB-127H9.10, TMIGD2, RP11-466C23.5, FCGR3A, RP11-157J24.1, HK3, RP11-814E24.3, FGL1, RBMXL2, CD200R1L, DEF6, UBXN8,
GLULP3, MIA-RAB4B, RP11-439E19.6, MTND6P7, SIGLEC29P, ZNF479, AKR1A1, ZNF493, KRTAP4-11, RP11-501C14.7, LGALS9B, SCAND2P, SYF2P2, RP11-139K1.2, MYO1F, LINC00265-2P, NTRK3, PRELID3BP3, BANF1P4, UBE2V2P2, NAALADL2, AMPD3, NGEF, WBP1LP7, CTD-2537I9.19
